Organism: Homo sapiens
Source: Harmonizome dataset DisGeNET Gene-Phenotype Associations
Set type: phenotype
Association: gene-phenotype associations curated from genetic association studies
Measurement: genetic association by data aggregation from genome-wide association and other genetic association studies

Genes (178):
GJB1, SOD2, CHAT, CNTNAP2, TMED9, CLU, BDNF, CHRNA4, NXT1, ERG, ALPL, SCN8A, P2RX7, ADRA1B, ECI1, CDKL5, ABCC2, ALB, NGF, TCF4, G6PD, PNKP, ACSM3, PRKCB, NOS1,
LIAS, FOXG1, PDGFB, TPPP, MPDZ, FOS, SYNJ1, HCN1, DRD2, KCNQ2, AGT, TSC2, ENO2, HTR1B, CCK, APOE, SIGMAR1, PLA2G1B, GAD2, ARRB1, RGS4, LINGO1, FGF2, CDK5R1, SLC8A3,
APEX1, SSTR2, CYP11A1, KCNQ3, ABCC1, TSC1, ACHE, DPYD, BCHE, DNM1L, PTGS2, ABCB1, PLAT, IFNB1, GLB1, STX2, PCDH19, CASP3, CAT, F2R, MKS1, TRH, SYCE1L, HTR1A, PVALB,
PIGM, SLC2A1, OPRK1, ALAD, EMP1, MAGEC3, REST, ASPA, MRPL28, SUOX, POLG, GABRA5, HSPA4, FAAH, MIB1, CHRNB4, MDM4, SST, LCN2, IL17A, NOS2, SUB1, SNCA, KCNA2, TBC1D24,
OXT, KCNJ11, DRD1, SLC1A1, CHRNA7, PRKD1, IDH2, INS, HCAR2, SH2D3C, CRH, SLC17A7, SV2A, NPY, PDYN, ME1, TBCD, GHRL, IL6, PRRT2, MFN2, LETM1, PRKCD, PRNP, ATP7A,
CYP2E1, CHRNA5, GAMT, GRIK1, CHRM1, DRD3, SCN1A, LEP, CD38, BTG3, EFHC1, SYN2, CNKSR1, CNNM2, ACAT1, COL6A3, PLK3, SLC30A1, ADCY10, PRKCA, NGFR, BAG3, CNR1, SCN1B, NPAS4,
POMC, DBT, KLHL1, IL1B, IMPA1, PAM, MECP2, CDKN2B, NRP2, CHRNA3, SLC12A5, MT3, SLC6A2, KRT10, KTN1, PLPPR1, GNB3, OPRM1, RBFOX1, SLC6A1, ADCYAP1, ABAT, ADORA2A, SLC8A1, PLA2G10,
PLA2G2A, MSH3, KREMEN2

Gene list: Convulsions
Link: https://www.disgenet.org/browser/0/1/0/C0751494
